Organism: Homo sapiens
Source: Enrichr library DisGeNET
Set type: genes associated with a disease
Resource: https://www.disgenet.org

Genes (16):
- CCL4 (C-C motif chemokine ligand 4)
- CCN1 (cellular communication network factor 1)
- CCNA2 (cyclin A2)
- CFLAR (CASP8 and FADD like apoptosis regulator)
- CTNNB1 (catenin beta 1)
- CYP3A4 (cytochrome P450 family 3 subfamily A member 4)
- FPR1 (formyl peptide receptor 1)
- GPT (glutamic--pyruvic transaminase)
- HADH (hydroxyacyl-CoA dehydrogenase)
- JAG1 (jagged canonical Notch ligand 1)
- MET (MET proto-oncogene, receptor tyrosine kinase)
- MIR122 (microRNA 122)
- NR1I2 (nuclear receptor subfamily 1 group I member 2)
- PPP3CA (protein phosphatase 3 catalytic subunit alpha)
- SORD (sorbitol dehydrogenase)
- TGFA (transforming growth factor alpha)

Gene list: Hepatic necrosis
